# intracellular monoatomic ion homeostasis (GO:0006873)

Organism: Mus musculus
Source: miEAA, GO Annotations indirect mature

microRNAs (12):
mmu-miR-150-5p, mmu-miR-188-5p, mmu-miR-1971, mmu-miR-1981-5p, mmu-miR-3064-5p, mmu-miR-3085-3p, mmu-miR-3087-3p, mmu-miR-3110-5p, mmu-miR-335-5p, mmu-miR-3470a, mmu-miR-5125, mmu-miR-5127
